Organism: Xenopus laevis
Source: Gene Ontology annotations
Aspect: molecular function
Evidence codes: IEA electronic annotation

Genes annotated directly: enables, IEA (7):
g6pc1.2.L, g6pc1.2.S, g6pc1.3.L, g6pc1.3.S, g6pc1.L, g6pc1.S, g6pc3.L

GO term: glucose-6-phosphatase activity
Catalysis of the reaction: D-glucopyranose 6-phosphate + H2O = D-glucose + phosphate. D-glucopyranose is also known as D-glucose 6-phosphate.
Identifier: GO:0004346
Parent terms: is a sugar-terminal-phosphatase activity
